Organism: Homo sapiens
Source: ChEA3 tissue library, hematopoietic
Content: genes co-expressed with the factor in samples of this tissue

Co-expressed genes (300):
RP5-926E3.1, CTB-187L3.1, CDKL4, UBA52P8, ZNF833P, PTPDC1, ZSCAN1, PGAM1P6, PPBPP2, EIF4EBP1P1, CCDC134, HERC5, HNRNPA1P29, GSTO3P, AC012358.4, TNFAIP1, KRT18P26, RPL31P58, RP11-195F19.29, RP5-1142J19.2, RP11-724O16.1, BNIP3P7, RP11-301M17.1, AC005014.5, IL12A,
DPY19L1P2, NPM1P38, SPTLC1P5, AC104058.1, KIF24, DNALI1, FABP5P15, SGK2, AC006539.3, CTB-180A7.8, RP11-114H24.2, RP11-645C24.6, CNN2P9, FXYD6-FXYD2, CTB-75G16.1, RPS5P7, MYL12BP1, GNAT2, GEMIN2P2, IPPK, RP11-119D9.4, ADAMTS7P1, RSL24D1P3, RP3-405J10.5, ACLY,
RP11-232D9.1, RP11-54D18.2, ZNF329, RP11-846F4.10, MTATP6P26, RP11-90O23.1, RP11-265D20.1, SEC24A, H4C10P, KRT16P4, LARP4P, SPATA31C2, NPM1P25, INAVA, ZNF887P, RP11-706O15.8, COXFA4P2, HDAC1P1, CSRP1, AL590762.6, STYK1, MAOB, GRM5, MTCO3P29, TBC1D3G,
ANKS1A, MTCO3P40, AKAP7, MTATP6P29, TBC1D3H, SART3, KLRF2, RPSAP14, KB-1562D12.3, CYP4F36P, RP11-557F20.2, CSTF1, RP11-241I20.4, AARS2, RP11-178L8.4, XXBAC-BPGBPG34I8.1, RPL22P19, ABCC6P1, GOLGA6D, AC007256.5, NSMCE3, KRT8P18, PDE1A, ZNF209P, ST13P18,
ZBTB44, RP11-177C12.1, RP11-136H13.2, CTC-339O9.2, CYB5D2, EIF4HP2, CLEC2A, RP11-549A6.1, NDC1, RP11-435P24.2, ABCG5, XRCC6P3, BLM, RP11-432M8.19, SLC10A5, NAT8, PEX3, CROCCP4, GDAP1, GOLGA8VP, ATXN7L2, ZBBX, RP11-708H21.1, TRPC2, PRAC1,
RAB15, MAGEE1, C16orf46, ZNF99, WWOX, DUX4L47, POLD2P1, ZNF724, CLDN9, NRSN2, NMB, CENPS-CORT, CNST, BCLAF3, RAVER2, LA16C-60G3.6, RP11-212F11.1, CUBNP1, PIN4P1, AC021106.1, HMGN2P19, CNN2P1, CCK, RP11-317B17.4, AC005480.1,
MT1A, MCM3, MCCC2, IGHJ1, NHLRC3, TRBV3-2, KATNBL1P1, POM121L1P, DHFRP1, PCNX4, BEND3P1, TGDS, TRAIP, AC073264.6, METTL13, SACK1G, MFAP4, ESF1, GLYATL1P4, RP1-317E23.6, BCAP31P1, ZSCAN30, KCNS1, AGGF1P8, ARHGEF19,
EEF1A1P21, ACOX2, GK2, RP11-83M16.1, HELLS, RP11-522B15.6, CD99L2, GOLGA8G, ANGPTL5, NIF3L1, EMC3-AS1, HNRNPA1P5, AC017080.1, TMSB15A, PTPN7, RAB40A, PARP9, BNIP3P17, RP11-242D8.3, RP11-403D15.1, RPL35AP19, BSPRY, AKR1C7P, AC009302.2, RP11-681H10.1,
RPLP1P6, SELP, RPP14, AL139333.1, PHOSPHO2, ELOCP28, DNAJC9, PHB1P6, CTD-3145H4.1, AC105052.1, ATAD1, SETD9, SRR, PTCD3, UMODL1, USP18, PRPS1L1, DUX4L37, ESRRAP2, HTR2C, RP11-30L15.4, RAPGEF6, CPNE8, PPM1H, UTP4,
PCBD2, TOX, RAI14, LEPROT, UGT1A10, MEIOB, SLC7A3, BTN3A3, RP11-79E3.1, CTHRC1, RP11-536C10.20, RP11-1378G18.1, MFAP1, WDR54, PTTG1P1, NR2C2AP, RPL7AP11, RP11-551L14.8, RP11-115A14.1, CFL1P5, ZNF717, CLEC2L, SCHIP1, NPM1P52, MTMR6,
MAGED1, PLEKHA4, SARDH, RP11-529I21.2, SDK2, AC007563.4, CASP6, RP11-147I3.1, CTD-2331H12.8, OR6M1, FKBPL, PIEZO2, BRD7P5, OR7A19P, NDST3, MED8, EFCAB7, TMEM38B, GATM, SP4, KNOP1P4, ATL1, SCYL2, RP11-472B18.1, KIAA1217,
XPO6P1, RPL12P26, MTND4P14, PCNA, RDH11, ZNF84, SLC2A3P2, DUX4L46, RP11-44F14.4, RP11-101P17.15, AC083873.4, PRSS51, RP3-509L4.3, DYNC2LI1, RP11-1396O13.2, IDH3G, LRRC42, CTD-2235C13.1, ENTPD5, DENND10P1, CTC-260E6.9, IFT70A, RPL21P127, RP1-96H9.5, RP11-29O13.1

Transcription factor: HSF5 (heat shock transcription factor 5)
